Organism: Mus musculus
Source: miEAA, miRBase Seed family mature

microRNAs (1):
- mmu-miR-695

microRNA set: GAUUGGG
